Organism: Sus scrofa
Source: Gene Ontology annotations
Aspect: biological process
Evidence codes: IEA electronic annotation

Genes annotated directly (2):
- CDT1 (chromatin licensing and DNA replication factor 1): involved in, IEA
- GMNN (geminin DNA replication inhibitor): involved in, IEA

Further genes annotated to more specific terms (4):
- LIG3 (DNA ligase 3)
- FBXO5 (F-box protein 5)
- TIPIN (TIMELESS interacting protein)
- TIMELESS (timeless circadian regulator)

GO term: negative regulation of DNA-templated DNA replication
Any process that stops, prevents, or reduces the frequency, rate or extent of DNA-dependent DNA replication.
Identifier: GO:2000104
Synonyms: negative regulation of DNA-dependent DNA replication
Parent terms: is a negative regulation of DNA replication; is a regulation of DNA-templated DNA replication
Regulates: negatively regulates DNA-templated DNA replication
Child terms with annotated genes: negative regulation of DNA-templated DNA replication initiation (1); negative regulation of DNA endoreduplication (1); replication fork arrest (2); negative regulation of mitochondrial DNA replication (1); negative regulation of nuclear cell cycle DNA replication (1)
